# EEG with burst suppression

Organism: Homo sapiens
Source: Human Phenotype Ontology gene annotations

The burst suppression pattern in electroencephalography refers to a characteristic periodic pattern of low voltage (<10 microvolts) suppressed background and a relatively shorter pattern of higher amplitude slow, sharp, and spiking complexes.

Genes with this phenotype in their diseases (68):
- ABAT (4-aminobutyrate aminotransferase): GABA aminotransaminase deficiency (OMIM:613163, 1/2)
- AKT3 (AKT serine/threonine kinase 3): Hemimegalencephaly (ORPHA:99802, frequent)
- ALDH7A1 (aldehyde dehydrogenase 7 family member A1): pyridoxine-dependent epilepsy caused by ALDH7A1 mutant (OMIM:266100, 4/5); Pyridoxine-dependent-developmental and epileptic encephalopathy (ORPHA:3006, frequent)
- ALG11 (ALG11 alpha-1,2-mannosyltransferase): ALG11-CDG (ORPHA:280071, occasional)
- ALG14 (ALG14 UDP-N-acetylglucosaminyltransferase subunit): myopathy, epilepsy, and progressive cerebral atrophy (OMIM:619036, 3/5)
- AMT (aminomethyltransferase): glycine encephalopathy 2 (OMIM:620398, 1/1)
- ARX (aristaless related homeobox): developmental and epileptic encephalopathy, 1 (OMIM:308350, 4/4); Early infantile developmental and epileptic encephalopathy (ORPHA:1934, frequent)
- ASNS (asparagine synthetase (glutamine-hydrolyzing)): congenital microcephaly - severe encephalopathy - progressive cerebral atrophy syndrome (OMIM:615574, 2/8)
- ATP1A2 (ATPase Na+/K+ transporting subunit alpha 2): developmental and epileptic encephalopathy 98 (OMIM:619605, 1/6)
- ATP6V0A1 (ATPase H+ transporting V0 subunit a1): neurodevelopmental disorder with epilepsy and brain atrophy (OMIM:619971, 1/2)
- BRAT1 (BRCA1 associated ATM activator 1): neonatal-onset encephalopathy with rigidity and seizures (OMIM:614498, 1/2)
- C1QBP (complement C1q binding protein): combined oxidative phosphorylation deficiency 33 (OMIM:617713, 1/2)
- CACNA1E (calcium voltage-gated channel subunit alpha1 E): Early infantile developmental and epileptic encephalopathy (ORPHA:1934, frequent)
- CAMSAP1 (calmodulin regulated spectrin associated protein 1): cortical dysplasia, complex, with other brain malformations 12 (OMIM:620316, 1/7)
- CASK (calcium/calmodulin dependent serine protein kinase): Early infantile developmental and epileptic encephalopathy (ORPHA:1934, frequent)
- CDK5 (cyclin dependent kinase 5): lissencephaly 7 with cerebellar hypoplasia (OMIM:616342, 3/3)
- CDKL5 (cyclin dependent kinase like 5): Early infantile developmental and epileptic encephalopathy (ORPHA:1934, frequent)
- COQ4 (coenzyme Q4): neonatal encephalomyopathy-cardiomyopathy-respiratory distress syndrome (OMIM:616276, 2/2)
- CUL3 (cullin 3): neurodevelopmental disorder with or without autism or seizures (OMIM:619239, 1/3)
- CYFIP2 (cytoplasmic FMR1 interacting protein 2): developmental and epileptic encephalopathy, 65 (OMIM:618008, 3/4)
- DMXL2 (Dmx like 2): developmental and epileptic encephalopathy, 81 (OMIM:618663, 6/6); Early infantile developmental and epileptic encephalopathy (ORPHA:1934, frequent)
- DNM2 (dynamin 2): fetal akinesia-cerebral and retinal hemorrhage syndrome (OMIM:615368, 1/3)
- DPM2 (dolichyl-phosphate mannosyltransferase subunit 2, regulatory): Congenital muscular dystrophy with intellectual disability and severe epilepsy (ORPHA:329178, occasional)
- ELFN1 (extracellular leucine rich repeat and fibronectin type III domain containing 1): Dursun-Ozgul neurodevelopmental syndrome (OMIM:621344, 1/1)
- FGF13 (fibroblast growth factor 13): developmental and epileptic encephalopathy, 90 (OMIM:301058, 1/7)
- GAD1 (glutamate decarboxylase 1): developmental and epileptic encephalopathy 89 (OMIM:619124, 7/10)
- GCSH (glycine cleavage system protein H): multiple mitochondrial dysfunctions syndrome 7 (OMIM:620423, 2/2)
- GLS (glutaminase): developmental and epileptic encephalopathy, 71 (OMIM:618328, 3/3)
- GNAO1 (G protein subunit alpha o1): developmental and epileptic encephalopathy, 17 (OMIM:615473, 3/4); Early infantile developmental and epileptic encephalopathy (ORPHA:1934, frequent)
- GNB1 (G protein subunit beta 1): intellectual developmental disorder, autosomal dominant 42 (OMIM:616973, 1/13)
- GRIN1 (glutamate ionotropic receptor NMDA type subunit 1): Early infantile developmental and epileptic encephalopathy (ORPHA:1934, frequent)
- GRM7 (glutamate metabotropic receptor 7): Early infantile developmental and epileptic encephalopathy (ORPHA:1934, frequent)
- IER3IP1 (immediate early response 3 interacting protein 1): microcephaly, epilepsy, and diabetes syndrome 1 (OMIM:614231, 1/2)
- INPP4A (inositol polyphosphate-4-phosphatase type I A): neurodevelopmental disorder with growth impairment, quadriparesis, and poor or absent speech (OMIM:621354, 1/1)
- KCNA1 (potassium voltage-gated channel subfamily A member 1): Early infantile developmental and epileptic encephalopathy (ORPHA:1934, frequent)
- KCNC2 (potassium voltage-gated channel subfamily C member 2): developmental and epileptic encephalopathy 103 (OMIM:619913, 1/1)
- KCNQ2 (potassium voltage-gated channel subfamily Q member 2): KCNQ2-related developmental and epileptic encephalopathy (ORPHA:439218, very frequent); developmental and epileptic encephalopathy, 7 (OMIM:613720, 1/1)
- LGI1 (leucine rich glioma inactivated 1): Early infantile developmental and epileptic encephalopathy (ORPHA:1934, frequent)
- MDGA2 (MAM domain containing glycosylphosphatidylinositol anchor 2): developmental and epileptic encephalopathy 122 (OMIM:621608, 1/7)
- MOGS (mannosyl-oligosaccharide glucosidase): MOGS-congenital disorder of glycosylation (OMIM:606056, 1/1)
- MSL2 (MSL complex subunit 2): Karayol-Borroto-Haghshenas neurodevelopmental syndrome (OMIM:620985, 1/1)
- MTOR (mechanistic target of rapamycin kinase): Hemimegalencephaly (ORPHA:99802, frequent)
- NEUROD2 (neuronal differentiation 2): Early infantile developmental and epileptic encephalopathy (ORPHA:1934, frequent)
- NSF (N-ethylmaleimide sensitive factor, vesicle fusing ATPase): developmental and epileptic encephalopathy 96 (OMIM:619340, 2/2)
- OPA1 (OPA1 mitochondrial dynamin like GTPase): mitochondrial DNA depletion syndrome 14 (OMIM:621481, 1/1)
- PIGA (phosphatidylinositol glycan anchor biosynthesis class A): multiple congenital anomalies-hypotonia-seizures syndrome 2 (OMIM:300868, 3/3)
- PIGP (phosphatidylinositol glycan anchor biosynthesis class P): Early infantile developmental and epileptic encephalopathy (ORPHA:1934, frequent)
- PIGQ (phosphatidylinositol glycan anchor biosynthesis class Q): Early infantile developmental and epileptic encephalopathy (ORPHA:1934, frequent)
- PIGS (phosphatidylinositol glycan anchor biosynthesis class S): glycosylphosphatidylinositol biosynthesis defect 18 (OMIM:618143, 6/6)
- PIK3CA (phosphatidylinositol-4,5-bisphosphate 3-kinase catalytic subunit alpha): Hemimegalencephaly (ORPHA:99802, frequent)
- PLPBP (pyridoxal phosphate binding protein): epilepsy, early-onset, vitamin B6-dependent (OMIM:617290, 5/7); Pyridoxine-dependent-developmental and epileptic encephalopathy (ORPHA:3006, frequent)
- PNKP (polynucleotide kinase 3'-phosphatase): Early infantile developmental and epileptic encephalopathy (ORPHA:1934, frequent)
- PNPO (pyridoxamine 5'-phosphate oxidase): Pyridoxamine-5-phosphate deficiency-developmental and epileptic encephalopathy (ORPHA:79096, frequent)
- PRKAG2 (protein kinase AMP-activated non-catalytic subunit gamma 2): lethal congenital glycogen storage disease of heart (OMIM:261740, 1/5)
- RHOBTB2 (Rho related BTB domain containing 2): Early infantile developmental and epileptic encephalopathy (ORPHA:1934, frequent)
- SCN1B (sodium voltage-gated channel beta subunit 1): Early infantile developmental and epileptic encephalopathy (ORPHA:1934, frequent)
- SCN2A (sodium voltage-gated channel alpha subunit 2): Early infantile developmental and epileptic encephalopathy (ORPHA:1934, frequent)
- SIK1 (salt inducible kinase 1): Early infantile developmental and epileptic encephalopathy (ORPHA:1934, frequent)
- SLC25A22 (solute carrier family 25 member 22): developmental and epileptic encephalopathy, 3 (OMIM:609304, 4/4); Early infantile developmental and epileptic encephalopathy (ORPHA:1934, frequent)
- SLC25A46 (solute carrier family 25 member 46): pontocerebellar hypoplasia, type 1E (OMIM:619303, 1/4)
- SLC32A1 (solute carrier family 32 member 1): Early infantile developmental and epileptic encephalopathy (ORPHA:1934, frequent)
- STXBP1 (syntaxin binding protein 1): developmental and epileptic encephalopathy, 4 (OMIM:612164, 5/5)
- SV2A (synaptic vesicle glycoprotein 2A): developmental and epileptic encephalopathy 113 (OMIM:620772, 1/2)
- TRIM8 (tripartite motif containing 8): Early infantile developmental and epileptic encephalopathy (ORPHA:1934, frequent)
- UGDH (UDP-glucose 6-dehydrogenase): developmental and epileptic encephalopathy, 84 (OMIM:618792)
- UNC13A (unc-13 homolog A): neurodevelopmental disorder with hypotonia, epilepsy, and absent speech (OMIM:621455, 1/1)
- VARS2 (valyl-tRNA synthetase 2, mitochondrial): combined oxidative phosphorylation defect type 20 (OMIM:615917, 1/1)
- ZNF148 (zinc finger protein 148): global developmental delay, absent or hypoplastic corpus callosum, and dysmorphic facies (OMIM:617260, 1/4)

Identifier: HP:0010851
Parent terms: is a EEG with generalized epileptiform discharges
